isolated growth hormone deficiency type IB
Mus musculus, Alliance of Genome Resources disease annotations

An isolated growth hormone deficiency characterized by autosomal recessive inheritance of low but detectable levels of GH, short stature, significantly retarded bone age, and a positive response and immunologic tolerance to growth hormone therapy that has material basis in mutation in the GH1 or GHRHR genes on chromosomes 17q23.3 and 7p14.3, respectively.

Identifier: DOID:0060874
Synonyms: congenital IGHD type IB; congenital isolated GH deficiency type IB; congenital isolated growth hormone deficiency type IB; dwarfism of Sindh; GHRHR-RELATED CONDITION; GHRHR-RELATED DISORDERS
Parent terms: is a isolated growth hormone deficiency; is a pituitary gland disease
Evidence codes: IEA electronic annotation

Associated genes (2):
- Gh (growth hormone): implicated via orthology, IEA based on GH1 (Hsa)
- Ghrhr (growth hormone releasing hormone receptor): implicated via orthology, IEA based on GHRHR (Hsa)
